Organism: Homo sapiens
Source: Harmonizome dataset CCLE Cell Line Gene Expression Profiles
Set type: cell line
Association: gene-cell line associations by differential expression of gene across cell lines
Measurement: gene expression by microarray

High expression (836):
SCN4B, PCP4, NHLH1, KRT85, MAP7D2, ACTL6B, GH2, FRMPD3, SLC25A5-AS1, CFAP410, NRIP2, LOC100128239, SLC25A34, ADAM11, SPSB4, ZMYND10, ADAD1, TUBA4B, NEFH, NBAS, TRIM44, LMF2, SAP25, NCAPH2, ANO5,
RPGRIP1L, CCP110, DPYSL5, ACTR5, CHST8, LINC00471, DDX1, IPO13, PPP1R3E, PRR5, TIMM17B, LKAAEAR1, LOC100289098, NUDT16L1, GRM2, NUBP2, GET1, ZCWPW1, CSDC2, HHATL, MARK1, ZSCAN10, USH2A, DACH2, NGB,
C1QB, DAND5, ADGB, SLC30A2, LOC283731, NEFL, MAGIX, GNG8, CCNB3, PDE6D, RFPL1S, NEFM, CNIH2, SLC22A17, ENOX2, RASD2, RHBDL3, CIMIP2C, ACAP3, TCTA, SEMA6C, NDUFV3, PDXP, DYNC1LI1, DONSON,
FANCC, ARHGEF9, LOC100289092, KCND2, IGSF5, SHE, MATCAP1, POU4F3, MLYCD, CYB5R1, COQ6, KATNB1, SYNJ1, ATP6V0E2, ANKEF1, SOD1, MGC2889, PHLDB3, POMC, MADD, CFAP206, FAM217A, C1orf87, LRTM2, CNTN2,
MYO15A, CNPY1, ATOH1, TLX3, KCNA4, DLX4, PAQR4, CIB2, ATP2B2, LMO1, ACSL6, DDX25, HEPACAM2, LOC150051, RAB26, TERF2IP, CCHCR1, ZNF263, RAP1GAP, LRP8, TTLL1, GTSE1-DT, FMC1, CHAF1B, FAM184A,
ZCCHC14, INPP5J, LINC00421, NEXMIF, TRAPPC12, MYCNOS, PARD6A, CABLES2, LOH12CR2, NDRG4, HCN3, KAT8, ZNF213, MUTYH, SYN2, FCN2, DUSP26, SPATA42, SLC8A2, KCNH6, LHX3, C4orf54, AKAIN1, AKNAD1, MT3,
KRTAP17-1, SCGB1D1, NSG1, ACYP2, RAVER2, SNX32, ART5, ATP6V0D1, DYDC2, ARMCX3, SLC12A5, NRSN2, DUSP28, HAGH, TMEM164, CRYBA2, EFS, TRPT1, LHFPL5, ST7-AS1, EFNA3, RBFOX1, MON1A, EFR3B, PAXIP1,
HOMER2, CCDC40, RBM24, AP3B2, ACD, SDCCAG8, JAG2, PJVK, HDAC6, TPTE2P6, LOC100652972, PCNA, TMEM63C, FLYWCH2, ACYP1, MPP3, TUT1, RNF32-DT, H2BC21, TDRD10, HACL2, TLCD3B, NEUROD2, LOC284865, ZNF337,
RAB11FIP3, LMOD2, NALF2, LOC100130700, ESPN, ADGRB2, TP53AIP1, CBX3, TP73, CIPC, KANSL1-AS1, GAREM2, NDUFB11, COL22A1, NUDT14, SACK1F, PIDD1, ERVK13-1, SNAP25, RND2, GFOD2, PLAAT1, HIRIP3, DUSP15, CFAP61,
EFHC2, HES6, ZNF385A, PRADC1, SNRNP25, DCLK3, C2orf81, NDUFA5, CRMA, SIRT2, ATP5PF, MEAF6, BBS2, RDH12, FAM161B, DRC4, ISLR2, NAPB, CLDN9, DTNBP1, ZNF512B, PAXBP1-AS1, STX1A, BRINP2, POLR3F,
ADGRB1, LOC400099, SLC35D3, ATP6V0B, GABARAPL2, NAE1, THAP11, TPGS1, PRXL2B, POU4F2, C15orf61, KIF19, CHRNA1, PKMYT1, ZNF821, TDH, ANO3, CAMK2B, CCDC83, APLP1, C14orf93, MAPK8IP2, ENHO, C1orf35, TSC2,
FTO, PRKG2, ZNF324, SDR39U1, UBE2T, ABCA5, MSH4, COG4, CARTPT, ZNF691, SAMD14, LAGE3, CAMTA1, NIM1K, OTOF, FAM234B, MDH1B, LELP1, NECAB1, UNC79, CBLN4, CDKAL1, RASGEF1B, FAM184B, PSMG3,
GABRD, STK11IP, AP4M1, SYCE1L, SCOC, FAM201A, LOC100506083, GTPBP1, WWOX, ATP5IF1, KCNT1, ZNF76, THRA, POU4F1, VANGL2, RNF182, LOC388780, SPTBN2, ARHGAP39, TDRD6, ATG4B, AMPH, SYT2, ABHD10, PEX6,
OTUD7A, SPARCL1, ASIC3, FOXN1, SLC16A10, CRB1, RD3, CHGA, FJX1, TMEM132E, GRIK3, VWA5B2, TREML1, CABP7, ROGDI, SEMA3E, SIAH1, SOWAHA, TRAPPC6A, APBB1, CDH24, DHRS12, PCSK1N, MBLAC1, ZNF75A,
EPHA10, ATG4A, LOC100506858, ATOH7, CDH15, LOC100289361, SNHG10, DNAAF3, ATP6V0C, LOC100505932, MTX2, HSBP1, SANBR, SMDT1, NRGN, DSCAML1, CCDC28B, KIRREL2, C2CD4C, MYO7A, C1orf50, SCG5, DUSP23, RTN4RL2, CYP46A1,
HS3ST2, SVIP, FAM229B, FGGY, USH1G, SULT4A1, DKFZP434J0226, SUN1, DEMA1, SLC25A27, NPHP4, DACT3, CYP39A1, GPR6, IGSF22, UNC5A, CFDP1, NRSN1, DNAL4, PEX1, PCBP3, BPHL, NHLH2, PPP1R1A, COXFA4,
CRTAC1, PTPRT, FBLL1, TAF9B, TRIM62, SLC4A3, HPCA, ASCC2, SLC25A51, CUTA, LOC554206, SNRNP27, INO80E, INCENP, CLUL1, RNF40, UBE2G2, LOC81691, GRK4, SS18L1, FBXO36, CBS, ANKRD65, SEPTIN3, SLC7A4,
OGFOD1, SRPK3, C21orf58, RALGPS1, CRABP1, LSS, LOC642852, DYNLT1, ATP6V1G2, TMEM74, HIKESHI, DCTN1, HSF2, NSUN5P1, SCGB2A1, ELOB, CACFD1, DLX3, ORC3, YAE1, STARD8, CHD5, CCDC178, TBC1D24, NBR2,
CENPT, SORCS3, STOML1, COX8C, NUDT21, NTHL1, FBXL8, ATRNL1, ERI3, ZFPM1, PLA2G7, HBM, MMUT, SYT5, MCOLN3, PIK3R2, COL9A2, BSN, TUBB3, PLEKHA6, GUK1, SH3BGR, DHRS7, H3-3B, ANKRD26P3,
C19orf73, INTS7, SNAP91, UNC80, COMMD9, EFCAB7, ZNF214, MIAT, ATP8B2, TRARG1, KRT9, LOC100506730, HOXD3, ADAT1, SPRTN, CDKN1C, RHCE, PAGR1, NEUROG2, DLGAP3, PSMD10, PAK6, NUDT9, EXOSC6, RPS6KA6,
CDH23, DNAI7, OSCP1, IFT25, JADE3, SLC17A6, SCGB1D2, PLCH2, TERF2, HAUS7, ENKD1, AMN1, OLFM1, TMEM121B, TRPM2, FHIP1B, TXNDC16, LONRF2, HOXD4, UPF3B, RNASEH2A, LDLRAP1, LRRC8C-DT, SCML2, TMEM52,
CDK5R2, PSMF1, NAT16, MYCN, LOC100506388, CA10, MLST8, METTL25B, LINC00052, PAK6-AS1, MYH8, EWSAT1, SRP9, WNT4, NOS1AP, RPA2, LOXHD1, UBR7, CHCHD3, PMF1, BEX1, GNG4, PREB, FNDC10, PRKRA,
RAB40C, LOC441204, RBMXL2, LIN7B, IGSF9, DOC2A, SPSB3, ICA1L, RAPGEFL1, TCERG1L, RTN1, SYT9, DGKZ, DPP6, DNAJC28, C14orf132, TMEM97, SCN3B, GPR156, PLCD4, WIPF3, NPY, CLTCL1, CDKN1B, PRR19,
MATCAP2, NAP1L3, STRA13, LSM4, GPR26, CCT8, WFIKKN1, GFI1, PIGP, WWP2, SYT7, CDK5, HSD17B10, TAFAZZIN, PTH2, ARMCX1, UBA1, C16orf95, BEX2, TREX1, CACNA2D2, ZDHHC15, CNTN3, CIAO3, ANTKMT,
NSRP1, TUBA4A, ZKSCAN2, NPTXR, PDZRN3, MRPS14, CACNA1D, ZNF688, PRDX2, C8orf82, DACT1, RRN3, KCNJ4, YWHAG, SPATA2L, USP37, MATN4, TRAPPC10, PARK7, PPM1L, PRDM13, ST8SIA3, LOC100507468, ANKRD54, ATP2B3,
LHFPL4, KCNMB2, ITGB3BP, SMTNL2, AFDN-DT, BOLA1, PARP6, TEDC2, NPPA, VPS16, KCNH2, BEND5, DYNLT2B, IQSEC3, FAXC, ATP6V1F, SRRM3, TMOD2, GPR12, C11orf71, SEC14L5, DTYMK, EGFEM1P, SARS2, CD44,
MAST1, MRPL55, TMCC2, SLITRK4, UQCR10, DIP2A, HOXD-AS2, FLJ22184, CCDC15, ATAD3A, CDKN2D, LINC01547, MANEAL, MRPS33, E2F1, UBR3, TBC1D10B, SNN, RAB9B, CHST9, FXYD6, LOC100130705, MPPED2, SCGN, KHDRBS2,
ZNF862, MOB2, RPS6KL1, RHNO1, KAT14, HLA-F-AS1, H2AZ2, ZMAT5, CHRNB4, CIMAP3, TMEM198, ZNF10, TESK2, DMTF1, PHF21B, WASF1, SYP, GPBAR1, CCKBR, B3GAT3, NT5DC2, ESRRG, LOC100507564, RBFOX3, SLC25A48,
LCMT1, MADCAM1, LYSMD2, DBH-AS1, ATP8A2, TSNAXIP1, CASC3, SVBP, SPMIP5, TTC28-AS1, AVIL, SNCB, ADSS1, C22orf46P, TAFA1, ATPAF1, TRPC2, WDR62, CASP8AP2, ACTR6, ELOVL4, ST6GALNAC5, OCA2, CFAP119, ACOT7,
FAM76A, PGBD5, SHPRH, ACKR1, CALN1, INPPL1, USP2, DAAM1, HINT2, FNDC5, ILKAP, CCNE2, PNPLA8, PICK1, ZNF74, PMM1, PEX11G, CEP85, WDTC1, NAPA, LINC01550, ELP6, ELMOD1, EIF4E3, B3GAT1,
KCNRG, COLEC11, CPNE2, MYO6, SPATA45, CACNB2, KRT31, BEST3, LRRC47, FGF12, PRSS53, BTBD17, DSCAM, DCAF17, PRPH, RHBDL1, ACOT8, CSTF3, SIX6, RMI2, ODAD2, RLN2, CLSTN2, TCP10L, INKA2,
TAC3, NDUFA6, LPL, C17orf75, BANF1, SHOX2, SGCA, TADA1, RELL2, HSPA2, RBM10, LOC441179, KRT24, CEP15, CSPG5, RAB3C, PRPF3, DHRS13, SLX4, GRM4, RTL5, CAMK2N2, KHDC4, DUS1L, IFT140,
TXLNA, ANKRD13C-DT, NECAP1, TUBGCP5, IDH3G, URB1-DT, KIT, VAMP2, UBE2D4, SEZ6L, RASL10B, TIGD7, FLJ37035, MYT1, CYB561D1, ABHD8, DDT, CBLN2, NRXN1, TCEAL2, BTF3L4, SLITRK1, MTA2, PITHD1, CLEC12B,
CYB5R5, FOXJ1, APEX2, HSDL1, H2BC17, TMEM74B, LDB3, E4F1, LHFPL3, TFAP2B, ENO2

Low expression (733):
ZWINT, WASHC4, SFSWAP, DENND10P1, CCDC190, NFKB1, RP1, GON4L, LOC283856, RXFP2, VWA8, BRD4, FCHSD1, PRR30, CD96, KIF13A, ABCC1, ERICH6, FHL5, GRIN2B, KRT82, PPTC7, FICD, ANKUB1, GPR18,
KRT36, PRR23E, LOC100507165, CSRP3, LGALS13, SYNPO2, LGALS8-AS1, UHMK1, NT5C1B, USO1, ZBED6, MED1, PPP1R3B, PLEKHB2, DHX36, RASA2, CCNT1, RPP25L, UGCG, KRAS, SDAD1, BPIFB1, PLIN3, TGM4, NAA25,
LOC100505851, TLR6, TNPO3, BRD2, FOXI1, KRTAP4-4, AKAP13, HGF, ZFR, FIBP, CYP8B1, MAP1LC3C, ASB17, LINC02877, HOPX, OR2L13, MAPK10, LPP, PFKFB3, TOB2, BPNT2, KLK13, TRAV10, ZSWIM2, LINC00320,
LINC00470, TMEM132D, OLAH, TAF1D, SLC25A21, HHIP, MALRD1, SLC2A4, TMBIM6, ATF1, ZBTB43, ASB16, TRAV27, LOC100507507, TGFBRAP1, CSF2RB, LIMS1, P4HA1, EPAS1, TLL1, ANKRD27, ZNF148, KLHL6, KCNAB1, LOC100506870,
OSBPL8, ZNF425, RASGRF1, CCDC169, NPBWR2, MYO1F, KRTAP1-1, SIGLEC16, CLEC7A, ELF1, SFT2D1, SPHKAP, HPS3, PRRC2C, PWP1, SPACA6, SLC34A2, LOC100130264, RO60, TGFBR2, CYP2B7P, ANKIB1, GRIA3, DDX53, CARD8,
SAMD12, SLC17A2, KRT71, PARP11, CBARP, OR8D1, LOC100507065, ADAMTS18, ASAP1-IT1, DAB1, TRAM2, GRIN2A, NCOA3, SBSPON, HYDIN, OR5P2, LOC100129917, SNHG4, ALDH1A2, LRRTM2, MBNL1, RYBP, ANXA13, GIT2, S100A11,
TEX47, CHUK, GRAMD1A, KLF6, UBXN7, VTCN1, ACSL3, SEC24D, C3AR1, KRTAP4-9, RC3H2, LATS2, ENTPD3, SLC25A31, TAF3, ZSCAN20, SP1, CRYM, KRT32, CD3G, KCTD11, ENDOU, MFAP5, PTPN7, CTDSP1,
KPNA3, ABCA4, SP140L, RNF10, TAOK1, RPE65, LYZL6, TTPA, ERCC6L, CLRN3, ANXA11, OR7C2, MYOT, CIMAP2, STK10, SPATA1, GALNT10, OR3A2, WDR87, SCAF11, ZNF792, CPB2, ITPRIPL2, FAT2, PDE5A,
ZNF12, LOC339666, P2RY4, TNFRSF17, ARPC1B, EYS, MYF6, ODAPH, FBXL13, PITPNC1, RFPL3, SLC25A36, SNTN, USHBP1, CACNA1C, EIF3A, MAGEL2, APOBEC4, LINC01587, FHIP1A, IL22RA2, CHI3L2, NMRAL2P, SPMAP1, FER1L6-AS1,
TRPC6, DNAJB14, SPRED1, VSX1, GRIN1, VCL, RBM43, ERLIN1, TMEM127, LYLDT1, HECTD1, ATP10B, CCN4, NDUFS1, GAPDHS, PLA2G2E, MYC, OR2K2, UTS2, TCL6, MINDY3, SLCO1C1, ARSK, OR6B1, SYNJ2,
SMG7, TOP1, RAB3GAP1, SLC6A2, GPR22, LOC283914, SLC6A12, FZD10, SEC62, OR51I2, FGA, CIMIP2B, SMO, SELP, COL3A1, BCL2L14, TTC22, HRH4, M6PR, GYG2, UGGT1, FMR1NB, DHRS9, ANGPTL1, DAW1,
TTC17, CLCA3P, PRSS54, LOC286370, TAS2R41, LOC285593, MTDH, TRAV12-1, FPR2, HTN1, MLANA, LOC100505870, TAS2R7, MCRS1, LOC100507201, YY1, MLXIP, SLC30A8, RGS8, KRTAP4-6, RSF1, LYN, CLXN, HRCT1, GSTA3,
PDE4D, CHSY3, LINC00550, COL8A2, KCNJ1, SULT1C4, CABP5, ERC1, MED13L, IL22, PHACTR3, SCUBE2, TRIM21, TLL2, GARIN2, CCN6, OR4N4, LRRC2, USP4, ZFP36, ATXN1, TRDMT1, HMGB4, MPEG1, TAAR3P,
CEP350, BANK1, FMO4, PCARE, WBP1L, SNX31, ASCL1, LOC284395, CECR3, CLEC4E, MS4A5, ZNF618, ACTR2, PCDHGA9, ARL5A, GMEB1, CA3, RALB, CST8, TRAV26-2, ALG10, RNF13, ZFP42, ZNF652, SLC25A2,
TRAV30, TMEM232, SLC19A3, LOC100505918, MTRR, LOC100507443, JMJD1C, TPR, OR2F2, MAGEC2, ENTHD1, IPMK, CEACAM5, HNF1B, TUBGCP2, NPY1R, RGS13, SERPINB4, CDK17, MCU, OMD, CAP1, MARCHF6, UBD, TECTB,
ASB5, MS4A1, PHF20, ACSS3, PCDHGB5, FAM169BP, ZC3H12B, CD28, UVRAG-DT, RSPO1, CCR7, MAGEB2, SOWAHC, TRANK1, RETNLB, NLRP8, LINC01565, BMPR1B, NPHP3-AS1, TMEM39A, TRIM10, NSUN6, TTTY10, LAX1, ZNF365,
CDH6, RAB35, UTP20, ZNF558, SALL4, ADAMTSL4, CYSLTR1, CCAR1, MYCBP2, TGIF2, TRIM25, BICD2, IKBKE, SPANXA2-OT1, PRSS21, SPINK13, NOTCH2, EPB41L2, DRAM1, MYADM, RHO, LOC100130950, TMC8, TMPRSS11D, NR6A1,
RNF215, SH3TC1, DICER1, NNAT, CFLAR-AS1, LINC00466, CEACAM6, ADGRE3, DNAJB12, EVI2B, SERINC3, ADRB3, COX10, NPY5R, ADCY2, NPR3, STAM2, ASB4, MYF5, SYT6, FAM107A, OR5AK4P, LCE3D, ADAMTS16, MYL12A,
LDAF1, NDST1, FYB1, PCDHB1, PSORS1C1, RASA1, LINC01599, PGR, CCL7, CYP7A1, TMBIM4, FKBP11, LINC00540, TAGAP, LOC100506175, NKTR, C12orf43, OCLM, TENT5D, ZC3H12A, CDSN, KLHL5, MICU1, ZIC5, IL1RAP,
ZNF30, LOC100506922, FOXP2, SSMEM1, LYPD4, COLEC12, RELB, PCDH15, VSIG1, ESCO1, TSPAN32, NXPE1, CYP2B6, ABRAXAS2, IL1A, PTGIS, C11orf42, BCL6, RIPK3, ANTXR2, TOR1AIP2, TRIM38, DKFZp451B082, MRAP, DENND2C,
SCN10A, CACNG5, MSRA, TRAV39, LGALS14, PAPOLB, ECM2, TRIM5, XAGE3, TAS2R38, TSLIG2, EDDM3A, VEPH1, CC2D2B, NPAS3, PATE2, ARMC2, EPRS1, CCDC6, MSRB2, FGB, FAM20A, CERT1, LINC00485, FAM120A,
LOC100506725, TMPRSS12, IL12B, CMTM6, CCL8, MCFD2, FPR3, NCKAP1L, LLPH, LRCH1, BBX, PTPN14, CA14, NTS, ALOX12P2, CASC15, CYP19A1, SOFU1, PRKAA1, ZYX, SOBP, SPON1, SFRP4, PRAMEF12, FABP3,
DDX21, GAS7, SERPINA1, DAOA, TEX36, GYPA, MRPL16, ACTG1, FBH1, LOC157273, PCDHGC4, FCRLB, FZD4, IL1RN, YAP1, ANO1, CD274, ARX, MYH13, PHC3, MAML2, LINC00173, NFKBIA, ARID2, HOXB9,
CYP3A43, DUSP6, ARPC2, CFLAR, TEP1, KCNJ8, PRPF40A, UBE2H, LOC442028, TMCO4, CCDC186, PDCD1LG2, NME6, CACNB4, GALNT7, CNN2, PCDHGC3, HLA-DOB, PRKAG1, RTL3, FNDC3A, BAZ2A, C7, CST13P, UBTD1,
ADGRF4, KRR1, TTC27, ATXN2, LAG3, EFCAB13, PRAC1, RBM27, RMST, BDKRB1, LINC00545, LDLR, JADE2, EDEM3, ABCC9, AAA1, OR1C1, ADRA2B, ANP32D, RGS7, KMT2A, PTPN4, CLEC12A, KCNK2, TIMD4,
FASLG, CIMAP1A, FAM162B, MMP8, MAP3K2, PPBPP2, MITD1, PIK3C2A, PLAAT5, PSD4, CD2, LRRC19, GRIK1, CASP6, GLYATL1, LSMEM2, DSG1, MTPAP, DLGAP1, KCNK10, PRDM4, TPBG, KIF16B, KCNJ16, ENKUR,
CYP4A11, ST7-AS2, RBMS2, KCNE1, TREML4, BTLA, MLEC, H1-1, GATAD1, TRIM32, GLYATL2, SLC19A4P, TPM4, LTF, DNAJC3, SLX4IP, ADAM32, SEL1L2, CCND2, RTP1, ACTR3, CEP290, SLC6A7, ITGB8, BTN2A1,
TNRC18, LILRA2, NEUROD6, RESF1, GAS1, SLAIN2, GNL3L, NEMF, GPR135, SLC15A3, LOC100130992, ERCC6L2, NFAT5, LINC00477, TAOK3, MTHFD1L, DCHS2, TNFRSF10B, GINM1, GPR15LG, TEC, CCNI, DCLRE1C, SMAGP, HTATSF1P2,
HEXIM1, SAMD4B, PCDH18, CYP2C18, LOC100130458, FLT1, TICAM1, PLXDC1, TUBB1, TGOLN2, SERPINB3, SLC35F4, CASP8, COL28A1, AGT, REST, RRAS, CHRND, MARCO, IFNA6, CIDEA, SERPINB2, PDE1C, APOBEC3B, PIGL,
PSMD2, LOC285692, LINC02909, LOC100506406, MICA, LINC00589, FCRLA, CFAP47

Gene list: NCIH2106
disease: large cell neuro- endocrine carcinoma (lung primary) (Cell Line Ontology, CLO_0008050)
